# ovarian cancer

Organism: Homo sapiens
Source: Harmonizome dataset DISEASES Text-mining Gene-Disease Association Evidence Scores
Set type: disease
Association: gene-disease associations from automated text-mining of biomedical literature
Measurement: association by text-mining

A female reproductive organ cancer that is located_in the ovary. (Human Disease Ontology, DOID_2394)

Genes (1457):
BRCA1, BRCA2, WFDC2, TP53, ERBB2, MUC16, MSLN, AKT1, FOLR1, ESR1, EGFR, TOP1, CDH1, BARD1, RAD51C, PGR, MUC1, VEGFA, KLK6, PTEN, MMP2, ERCC1, PALB2, CD44, RAD51,
ABCB1, HRAS, CASP3, BIRC5, CHEK2, PARP1, MLH1, MSH2, KRT7, FOLR2, MMP9, KRAS, CLDN3, BAX, FSHR, NRAS, PLAU, KLK10, PIK3CA, TNFSF10, MSH6, BCL2L1, CCND1, ARID1A, AFP,
MTOR, CLEC3B, IL2, GNRH1, SMUG1, AKT2, CDKN2A, KRT20, WT1, CALB2, CLDN4, CDH2, KLK1, DIRAS3, KLK5, XIAP, ERBB3, EIF3A, DAB2, INHA, EPCAM, ZNF217, CD86, CDKN1A, EPHA2,
FN1, CCNE1, TGFB1, GSTP1, OPCML, ATM, ESR2, SRC, SGO1, STAT3, MDM2, AMHR2, CASP8, IGHV3-30, PCNA, PTGS2, FOXL2, CD4, ALPP, NBPF10, ALPG, AR, XRCC2, F2, CD34,
DPH1, ALPL, HIF1A, CTNNB1, DACH1, ANXA5, SPA17, TXNL1, CXCL12, CSF2, CXCL8, NTM, MFGE8, PROM1, LPAR2, TNF, CASP9, PAX8, HLA-A, CD24, IGF2, IL6, ABCG2, TWNK, TERT,
JUN, TIMP2, HBEGF, SCGB2A1, RMI2, GNRH2, ERBB4, KLK4, CSF3, SLPI, GSTA1, SPP1, MMP7, EEF1A2, EMSY, DICER1, ALB, FILIP1L, CHEK1, GSTA2, CDX2, FOXP3, GSTA4, HNF1B, L1CAM,
FASLG, SEBOX, HBA1, THBS1, GSTA3, BRIP1, CDK12, TG, BST1, OCIAD1, PHF13, MIR214, BUB1B, HBA2, IGFBP2, PAEP, NACC1, IGF1R, IGF1, KLK13, ONECUT3, CTSD, CDK2, KLK8, HMGA2,
EZH2, PRSS8, RASSF1, BECN1, HPR, CCNB1, HP, CUZD1, COL4A5, NCAM1, RMI1, CHAD, AMBP, PLG, HLA-B, CD247, PMS2, SPINK1, RSF1, FGF2, NBR1, ZEB1, ADRM1, RB1, ABCC3,
TYMP, NBR2, GNRHR, WWOX, SULF1, ETV4, TYMS, KDR, ARL17B, LAP3, COL18A1, PTGS1, STIP1, MMP14, IGFBP3, CDKN1B, HSP90AA1, BSG, TICAM2, RAB25, EDNRA, ILK, ERCC2, NANOG, FLT1,
IL1A, KLK14, BRMS1, BRMS1L, RBM3, DIABLO, NME1, RAD50, GALT, CDK4, TCEAL7, CYP1B1, FGF1, KLRK1, BMI1, MAP2K4, OGFR, REEP5, KLK7, H2AX, DROSHA, CTSB, PHB1, DNAJC15, PIP5KL1,
YBX1, ETS1, LGALS1, PAK1, TSPO, BCL2, H3-7, RPS6KB1, NME1-NME2, KLK11, MSH3, H3-3B, H3-3A, NOTCH1, PTGER4, ANXA4, BNC2, MAGED2, PIP5K1C, DNTT, GSTM1, ARID3B, IDO1, MET, SMAD2,
AURKA, NOTCH3, RBBP8, NME2, TOP2A, PIP5K1A, NOTCH4, CHMP4C, GSTT4, GSTT1, NR5A1, ABCC1, CSF1R, FST, DNMT3B, IL1B, LOX, GADD45A, CYP1A1, TGFBR2, MKI67, GPR45, SMAD4, PLXNA3, GIPC1,
GRAMD1B, VDR, BABAM1, CDK1, ESRRA, IFNA1, E2F3, FGF3, ITIH4, AREG, VEGFC, KLK3, TGFB2, LIN28B, VCAN, IL3, CXCR4, ST14, XRCC3, ANGPT1, HIPK3, TOPBP1, DNMT3A, ABCC2, CDAN1,
NUDCD1, GPER1, BOC, ANGPT2, UIMC1, ZNF675, DYRK1B, MCRIP2, HLA-C, MIR145, SPON2, CSF1, BTN3A2, CTDSP2, EDN1, HSD17B2, SNCG, TTR, FANCF, EIF5A, ID1, PKN1, EIF2AK3, PPM1D, MTA1,
ENO2, SFRP1, MYNN, DNMT1, XRCC1, DPH2, ABCF2, FGF7, AXIN2, HDAC9, PMS1, MC1R, ALCAM, CLDN7, MAPK3, CSN1S1, ABCA9, CTCFL, DEFB129, GAPDH, PAGR1, SLC2A1, ALDH1A1, TIMP3, PPP2R1A,
PDCD4, TF, MYD88, SLC31A1, LRG1, CYP2C8, DESI2, ACTG1, ZHX2, GBGT1, ST6GAL1, EIF5A2, AGR2, BEX4, IFFO1, TCEA3, ZNF654, PRR15L, MSL1, ZNF695, H2BC15, ABCA8, HOXA10, FANCD2, ABCA6,
WNT5A, LGALS3, BCCIP, SEMA4D, SLC16A3, AKAP3, PDGFRB, ZEB2, ACTB, PIP5K1B, FUT4, GRN, BARX2, PLAGL1, TIMP1, SMARCA5, CD46, PRR34, VWA3A, MRTO4, PAQR5, CLASP1, PCDHB3, UBL4B, FOXD4L4,
C3orf38, RPL10L, FASN, TNFRSF10B, PIWIL3, MFAP5, AFM, ID3, B2M, CDC25A, SOX2, ERCC5, ENPP2, MUC4, MRE11, HGS, FTH1, KRT8, MBTPS1, HSPA4, MIR22, MVP, JPT1, PPP2R1B, CD163,
HPSE, GPC3, MIR187, IL10, CD40, MOSPD1, KISS1, TMPRSS3, PSME1, IL2RA, MIR100, BCL2L11, FTL, FBLN1, TRMT1, MRPL36, RGS10, HIC1, SPON1, TGFBR1, FOS, KPNA2, EBAG9, HLA-G, MIB1,
CTSS, CTSL, CDH13, MIR21, PEG3, SKP2, AMER1, AKT3, NRP1, PTHLH, MIRLET7B, POSTN, FHIT, TSG101, FSCN1, AMH, HPN, MROH8, ESRRG, CRP, CGB1, TRIM42, CT55, HGFAC, DCK,
BUB1, CD80, CREB1, CLIC4, ZIC4, SKIL, THBS2, RAD52, HNF4A, ALG11, EPHX1, SPARC, ZNF350, EEF1A1, APOA1, TGFB3, MIRLET7E, RNASEK, PRICKLE4, SLC16A14, AHRR, NKD1, SOHLH2, CCL18, RNASEH2A,
RBP1, GTF2A1, PELP1, NDC80, VGLL3, TWIST1, RAB21, IFNA2, MIF, CDH6, TOP3A, TGM2, CSH1, GDF15, SYP, GPR68, SERPINB5, SST, BAGE2, TRGV7, TRGV2, TRGV8, ARID3C, DUSP13B, TRGV11,
FGFR2, TNFRSF10A, MUC2, GAGE1, GSTM2, RNASET2, CD226, SERPINB11, SERPINB12, FUT2, NKX2-1, VASH2, BMP4, GSC, MMP1, ADAM17, CAV1, CSH2, CD9, SNAI1, ZNF77, HSPA9, THEMIS2, SHBG, LGALS3BP,
NR5A2, DOCK1, FOXM1, LUM, CTCF, ULBP2, KITLG, ELAVL1, PRKN, ANPEP, HOXB7, DYNC1I2, PRKDC, XPA, CCL2, CRABP1, TK1, MTSS1, CDH5, SERBP1, USP36, UNC93A, C1D, ID4, ACTN4,
GRP, BAG4, DLL1, CDKN2D, GLB1, TCEAL2, TMCO5A, ZNF200, NOM1, EPO, PARP3, GLI1, CYP19A1, ATG12, ATP11B, HOXA11, SCGB1C1, SNAI3, TUSC3, EIF4EBP1, EGR1, CGGBP1, MAP4, RGCC, POR,
OVGP1, SLC46A1, TPD52, MUC13, CDC42, HTR3A, PSMC3IP, LEP, MTHFR, GAGE12I, CD68, FRZB, KRT5, ARMCX1, AIFM2, PHF20L1, SLC2A14, PRRC2A, TBP, PTPA, CD274, BTG3, LMX1A, INSC, CXCL1,
HSD3B1, GSTM3, EGFL6, LAPTM4B, CHMP2A, HSPD1, MIR31, TUBA1A, CEACAM5, AURKB, TGFBI, KRT4, PDGFRA, MED7, RYK, SPINT1, PUM1, FGFR1, ICAM1, STARD5, SULT6B1, SPC25, PPP4R3A, COMT, SFN,
MCAM, TENT4B, NBN, CCNB2, CXCR2, ADIRF, TRPC6, ZFYVE9, GPX3, ITGB4, CTBP2, LHCGR, RPSA, IP6K2, BAG3, LCK, POU5F1, ABRAXAS1, STMN3, TFDP3, MAP3K20, IRS4, FGF16, TP73, TNS1,
UTP14A, TRAF3IP3, ANKRD22, CDC25C, ZNF35, CXCL10, SNX7, MLH3, ARHGDIB, CHGA, USP15, JAG1, UPK3A, BIRC3, TPX2, NOL6, ARMCX2, PTN, JAK2, HES5, F8, BIRC2, ITGB3, ABCA5, GAL3ST3,
CATSPERZ, MYC, MTDH, BPIFC, STAR, CCND2, CSK, PAXIP1, POLD2, PTAFR, BEX3, ERCC4, RPL4, TAP1, XPO7, SPDEF, CLU, NDUFS7, LNPEP, PLK1, ANKRD6, LGALS7, CPEB3, MRPL23, HEPHL1,
RCC1, CDCA8, PCCA, SERPINE1, KIF14, HAS3, SPOCK2, COL11A1, RAC3, ANXA3, PPM1A, ITGB8, SIGLEC9, SPC24, HSD17B1P1, HOXD9, TOP2B, RRM1, GSTO2, EZR, XPC, NR2F2, GPR4, ESRRB, SOD2,
COL15A1, DAP, MNX1, RAC1, SSTR2, SMAD3, NXPH2, CLDN1, CILK1, SAA4, NHERF2, ULBP1, PIK3C2B, ZNF419, ANXA11, TPM4, CLDN6, CCND3, ARHGAP32, TEAD4, SFRP4, CTLA4, HDAC1, PIDD1, MID2,
FOSB, GSK3B, HOXA9, NFYA, PGRMC2, KLK15, GRPR, SRSF3, CDK6, HGF, SLC36A1, WDR1, ZXDA, SLC49A3, CHTF18, THY1, REL, GREB1, RSRP1, ITGB6, KLKP1, IFT122, UGT1A1, ROCK1, RPS6KA2,
PRDX3, IGFBP5, SLC16A4, BMPR1B, HEXA, ESCO1, GDF9, AGO3, KIAA1217, MMP3, ANKRD30A, FOSL1, XAGE1B, PXN, DDX53, GZMB, RHOB, ECHDC1, PROK1, VEGFB, SLFN11, SURF6, HSPA14, PPP1R15A, PTPN13,
ASTL, EGFL7, MLKL, ITGB7, NASP, MRPL1, HPGDS, TMEM97, MX1, GAB2, PPP1CA, STAT1, RGS17, AEN, TOX3, E2F4, EPHB4, MIR192, HAS2, HELQ, F3, HSD17B1, HDAC6, AP2A1, TMEM259,
PPP4C, CHST4, PYGO2, AXL, ECT2, IGLV2-8, CD58, SCGB1D2, SLC35B3, GMFB, NR3C1, MED19, MN1, KLF6, PLK2, HDAC3, ABCC4, SFRP5, EPHB1, PPARG, TFRC, VASH1, NEK11, CCR1, ILF3,
MAP2, ENG, CSE1L, UGT1A6, BTN3A3, MRPL38, AQP5, PRF1, GRB2, ZNF773, AGR3, PCDHA1, IQSEC1, LGALS4, ATG5, CD82, RET, EPS8L3, PSMC6, GGTLC2, GPC6, E2F5, CD59, CDR2, CFLAR,
PIP, PARP2, SP1, MUC5B, MLANA, HTRA1, PRIMA1, DUSP5, GMFG, SAR1B, LAMP1, SMARCA4, GATA4, RBMS1, STC1, SAT1, ADAM7, IGKV3-20, FOXJ1, CUL9, MAGEA3, H1-3, CTNND1, NCKAP1L, STMN1,
ICAM3, DKK1, ENTPD4, RARB, ARHGAP27, CCL5, FLT4, CNTNAP3, CASP4, MIR210, HSDL1, IGFBP1, DOK2, TNFSF9, MAPT, NOP14, ACRBP, PAQR8, SNAI2, FRAT1, NFKBIA, KRT9, EFNA5, CSMD1, CCL22,
ANGPT4, TNFRSF1A, PTTG1, RUNX3, RRS1, PKM, FBXO5, MEG3, SALL2, GALNT1, INS, TNFRSF6B, NCOA3, CITED2, XPO1, ROCK1P1, CFL1, RAD54L, IFNB1, RRM2, TWIST2, PSPHP1, RANBP1, ORM1, GUCY1B1,
RTN4R, EEF1A1P6, TACC3, NUF2, NEU2, FGF20, S100A2, MTX3, NR0B1, SRSF1, COL21A1, TAF4, ELF4, SLC5A5, AHR, NF1, CYP4F3, SRD5A2, FOXN3, STAT5A, ITGA1, LACTB2, PANX2, SERPINA4, LGR5,
MACC1, NPM2, SEMA3F, CCR5, MCM3, SRPK1, PSMB9, IRS1, CRABP2, UBQLN3, ORM2, CTAG2, CD276, PTH, DHFR, BAG1, BTBD10, SPAG9, MDK, NSD2, CCR2, OVCA2, MAPK1, PEBP1, SCGB2A2,
SLC16A11, IGSF11, RBM5, SPIN1, EFNA1, CCR7, PYCARD, SDC1, RHBDF2, PIWIL1, TXN, TM4SF1, IL7, CARS1, AGPAT2, BAMBI, TRIM25, ETV5, HMGA1, CD164, CALM3, COL16A1, SNX25, CALM2, MMP24,
HEXIM1, MICA, ATG4A, MSN, GJA1, MAMSTR, RPS6, TNFAIP8, RGS5, KRT18, APRT, IGFBP6, NEK2, CABLES1, DPP4, ZNF365, TRIM36, GNAI2, CLSPN, HYAL1, S100P, ACVR1C, CDKN2C, ITGAM, MIR93,
CALM1, NES, AGO2, NCOA2, SRY, FOXO1, GUSB, MAP2K1, FER1L4, UBE2I, B3GAT1, DLC1, G0S2, ZMYND10, EREG, DNAJB11, AARSD1, TGFBR3, RBL2, HTRA3, QRICH2, AKNA, FDCSP, TIA1, RGPD3,
RASAL2, PINX1, FAF1, UBR5, CARD17P, TMEM135, CIP2A, MMRN2, SPRY4, MTHFD1, MIR221, SMARCD2, OSGIN2, DAGLA, UNC45A, PTRH2, SIK3, CCL15, PRSS1, CDKN2B, CCNE2, LARS1, BTBD2, MGP, DLL4,
TACC1, TLR9, SELENBP1, CEACAM6, NMBR, B3GNT7, JAK1, TFPI2, ITGB1, CHST1, ABCA10, CACNB4, PDCD1LG2, HS6ST2, PAX2, APOA4, MYBL2, XPO5, TLR4, DCAF1, PRAMEF6, PAPOLG, PCSK6, OLA1, KISS1R,
MTA2, ADAM10, SMARCE1, CREM, RBM46, SSX1, CASP2, AMY2B, ADAM19, PGRMC1, OCIAD2, PIWIL2, ATP7A, TBX1, BRD7, MAP3K4, RRAS2, SALL4, SLAMF6, UBE4A, USP2, NECTIN2, PNPT1, SP3, ZG16B,
TSHR, USP14, WT1-AS, CACNA1B, CD99, AMY1C, AMY1A, AMY1B, LGALS7B, CALCA, SEMA3E, NBPF8, TTF1, LONP1, BCAM, MYEF2, MSX2, GAST, HSD17B6, HTRA2, KRT72, SLC26A4, PYY, SGPP1, GSTK1,
SHROOM2, JUP, CAMK2N2, GNB1L, ANXA2, VIL1, THBD, NFIA, NFIB, TAGLN, MGAT5, TIPE2, STS, SLC45A3, CLDN15, PLXND1, CCL25, AMD1, FCGBP, GFAP, POU6F1, NEU4, CBX7, TSPAN9, POLE,
ATG9A, GNPDA1, LIMS2, XCL2, IRAG2, ZDHHC2, BTNL9, COLCA1, RNF125, IGF2BP1, OR2AG1, PTPN22, SCARA3, RAB34, VEGFD, USP44, EMP2, BCAS4, SMAD5, KRT19, PLXDC1, LIMS3, NFIC, FOLR3, ZNF91,
NFIX, CTNNBL1, SLC31A2, AGO1, CNN3, HLA-DQB2, HORMAD1, PDGFRL, LOXL3, EWSR1, NEU3, BHLHE23, LHX9, NLRP4, FAP, ARPC1A, FUT9, CD28, FGFBP2, IMPDH2, RPL8, SLC60A2, IL6ST, HLA-DOA, HHAT,
CDC23, PRL, IMPDH1, CSAG3, CSAG2, PTK2, TLE3, HSD17B12, MAD1L1, EDA2R, IFI30, MIR346, ZNF331, CAND2, ATP1B2, MRPS7, S100A1, ZNF143, ATOX1, NKTR, U2AF1, IFI16, LOXL4, SC5D, RASIP1,
FOXD2, IRAG1, SNX1, PTPRM, GEMIN6, AP1AR, CD47, RPS18P12, TRAC, RPS18, IFI6, ITGA3, TCIM, WDR77, MTHFS, IDI1, IGFBP7, LALBA, TACC2, TMEM185A, SUPT20H, FETUB, NAP1L1, IFITM1, IQGAP1,
RBBP7, SHC2, TNS4, PDGFA, USH2A, CLEC4A, XCL1, SIGLEC7, CDK20, MCL1, UQCRFS1, PLA2G12A, CSTA, CAPG, LOXL2, SSBP2, WDR62, SATB2, IPO7, ARAP2, SSBP1, EN1, NDUFS1, IFNAR2, COPS5,
TSPY1, TUBA1B, C1orf167, BNIP2, BMP15, AQP1, PPP1R3A, NFE2L2, SORT1, TSPY3, TSPY10, MAGEA4, STAB2, SRSF2, BMPR1A, HK2, MUC6, KCNMA1, KLKB1, AMACR, SACS, MUC21, PSG9, ALPI, CXCL14,
OMA1, PIK3CG, KRT10, GATA3, CALCR, GSS, SDC3, PZP, ANKRD1, TCF21, PITX2, FZD4, SART1, TRPC4, LTB4R, TP53AIP1, RANBP2, IRF9, CACNA1A, BID, ATP2B1, LTBP3, ZNF135, RUNX1, PIN1,
KIT, GPC1, GKN2, LYZ, APOA2, PADI4, MCM8, LTBP2, ABO, AVPR2, FSCN3, IVL, ACTA2, FSCN2, BAD, LIFR, TRPC3, RAB8A, MRI1, GRIA2, MMP10, IFNAR1, GNB1, TRPC1, ASPH,
BMPR2, JMJD6, INSL3, ACP3, MIR148B, PDPN, SOSTDC1
